Gene list: PMC2785881__F3
Species: Homo sapiens
Database: Harmonizome dataset PFOCR Pathway Figure Associations 2024
Description: Sialic Acid Utilisation and Synthesis in the Neonatal Rat Revisited (Pathway Figure Optical Character Recognition, )
Study: PMC2785881
Link: https://pfocr.wikipathways.org/figures/PMC2785881__F3.html
Set type: pathway
Association: protein-pathway associations extracted from figures in published literature
Measurement: association by literature curation

Genes (13):
- CMAS (cytidine monophosphate N-acetylneuraminic acid synthetase)
- GNE (glucosamine (UDP-N-acetyl)-2-epimerase/N-acetylmannosamine kinase)
- NAGK (N-acetylglucosamine kinase)
- NANP (N-acetylneuraminic acid phosphatase)
- NANS (N-acetylneuraminate synthase)
- NPL (N-acetylneuraminate pyruvate lyase)
- OGT (O-linked N-acetylglucosamine (GlcNAc) transferase)
- PGM3 (phosphoglucomutase 3)
- RENBP (renin binding protein)
- SLC17A5 (solute carrier family 17 member 5)
- SLC35A1 (solute carrier family 35 member A1)
- SLC35A3 (solute carrier family 35 member A3)
- UAP1 (UDP-N-acetylglucosamine pyrophosphorylase 1)
